ZNF585A (zinc finger protein 585A)
Homo sapiens, ChEA3 tissue library, heart

Content: genes co-expressed with the factor in samples of this tissue

Co-expressed genes (300):
FAM161A, CCDC125, TYW5, C12orf76, GALR1, MTBP, RPS6KA5, RP11-386I23.1, B3GALT1, SLC27A5, ZNF253, NIBAN3, AP003068.18, RIMKLBP2, ELAPOR1, NEK2, PLEKHD1, LAX1, INPP5F, PRKD3, ADH4, SGK3, SANBR, ZNF419, CLLU1,
ACTG1P9, CATSPERG, AK7, ACBD7, CFAP74, SEC14L6, ACER3, RP11-402K9.1, ST7L, NTRK3, PCDHA9, DYNC2LI1, RP11-52B19.10, CLCN2, CASP8, SPATA21, ANKRD36BP2, SLC9A4, MAP3K15, KB-1980E6.2, CCL28, KLK10, ETF1P2, SLC26A8, SCML4,
RP11-820K3.3, ZNF765, AC083899.1, SPATA31C1, PRDM7, UPP2, RP11-270M14.1, TDRD12, ARHGAP8, FUT3, ATP10B, SULT1C4, GCNT3, SGO2, SDR42E1, KCNAB3, DISP1, FAM9B, STAR, AP1G1, SLC51A, KLF2P4, GALK2, RPL21P135, HMGB1P8,
MPZL3, RAET1E, AC008686.1, POLN, EVPL, MDS2, RPS11P6, RP11-1016B18.1, TTPA, CNBD2, OTOA, GSDMA, KCNV2, TP53AIP1, RP13-130D24.1, FAM90A24, SLC38A11, CACNA1B, AGGF1P3, USP9YP3, GNG3, C4orf36, ARHGAP42P4, KRT18P59, GFRAL,
UGT1A10, PNPLA1, RP11-331G2.6, PDILT, HSP90AA2P, TSSK1A, RP3-499B10.3, ANKMY1, ARSK, CPB2, SLC6A11, GAPDHP20, CKAP2P1, PATE1, SLC25A38P1, PPP1R26P2, RP11-98P2.1, RAET1K, CHIAP2, SHC1P2, CD70, RP11-160H12.3, AC007551.2, ZNF33CP, PKMP5,
RPSAP69, RP11-294C11.8, DDX6P2, RPSAP5, RP11-28O3.1, KRTAP5-5, AC009518.2, KRT8P11, OR7D1P, SIGLEC21P, RP11-15H7.2, RP11-72M10.8, OR11H6, OR14C36, OPN1MW, KRT76, SMCR8, UBASH3A, DUX4L19, TNRC18P3, TSPAN19, OTOG, FBXO24, TEX101, DCDC1,
IFT20, FRMPD2B, MS4A4E, PSG6, ZCWPW2, RGS8, RP11-334E6.2, RNASE10, TGFA, DEF6, MROH8, AP1S3, CIROZ, MZB1, ZNF677, SWSAP1, P2RX3, FCGR3B, CFAP46, KCNC2, MUC20P1, SPC25, LRTOMT, IL1R2, RNF212,
TULP2, ABCC2, ZFR2, INIP, RP11-526A4.1, SLC7A14, GCM1, CD101, IKBKE, PSTPIP1, DCAF16, KCNJ10, RP11-484L7.2, RP11-212P7.1, TNFRSF9, TENM1, AMDHD1, ANKRD36B, DDX25, NFKBIB, TMEM191C, CXCL16, CAMK1G, ZNF114, TREM1,
SLC35E3, TRIQK, ZNF556, TRPV4, EEF1A1P4, MAGIX, APOBEC3G, ADARB1, CTD-3105H18.18, GPN2, SLIRP, CEP41, MMP8, VRK2, TAOK2, TAF8, RP11-586D19.1, MUC13, NOS2P3, EMC4, BMP8B, MPPED1, MANSC1, GSG1, ABC7-42404400C24.1,
C16orf95, THADA, MRI1, MAP1LC3C, KRT15, CEP76, SLC16A2, HERPUD2, ZNF724, USP54, NEIL3, PPP6C, PRELID3A, NAV3, BRPF1, SDCCAG8, RP11-345J4.3, MFSD2B, COQ7, CACNA1A, IL7R, RP11-451G4.2, PLD6, FRMPD1, SLC36A4,
HLA-DQB1, ARHGEF39, CTRL, PSMD12, MGMT, C16orf89, CC2D1A, DUSP19, RAP1GAP, CDH15, HDDC3, STAP2, EYS, SIGLEC14, ZNF439, KIF18B, CINP, PROSER3, TMEM68, REXO1L1P, ZNF440, TSPEAR, TRPV1, TWIST1, TSSC2,
ZNF486, GIMAP2, FHDC1, DAB1, C1orf216, LY75-CD302, CNTN1, USP33, ZNF83, SIPA1L3, FNTA, PSD4, ZNF566, HK3, SLC19A3, ZNF544, ASB7, ZNF100, DLGAP1, MKRN1, GOLGA2P5, ZBTB40, DHODH, NME6, C21orf58
